Organism: Homo sapiens
Source: Harmonizome dataset GeneSigDB Published Gene Signatures
Set type: PubMedID
Association: gene-PubMedID associations by PubMedID of publication reporting gene signature
Measurement: association by data aggregation

Genes (12):
BTG2 DDB1 ERCC1 ERCC2 ERCC5 MBD4 MPG RPA1 TLK1 XPA XRCC6 ZMYM2

Gene set: 17313671-SuppTable1e
Study: PMID:17313671
Link: http://genesigdb.org/genesigdb/signaturedetail.jsp?signatureId=17313671-SuppTable1e
